Organism: Xenopus tropicalis
Source: Alliance of Genome Resources disease annotations
Evidence codes: IEA electronic annotation

Associated genes (3):
- cat (catalase, gene 1): marker via orthology, IEA based on CAT (Hsa)
- cat.2 (catalase, gene 2): marker via orthology, IEA based on CAT (Hsa)
- cat.3 (catalase, gene 3): marker via orthology, IEA based on CAT (Hsa)

Disease: scabies
A mite infestation that is a contagious ectoparasite skin infection caused by human itch mite Sarcoptes scabiei type hominis, which burrows into the upper layer of the skin but never below the stratum corneum causing severe itching and a rash found on the hands, folds of the wrist, elbow or knee, penis, breast, and shoulder blades.
Identifier: DOID:8295
Synonyms: infestation by Sarcoptes scabiei; infestation by Sarcoptes scabiei var hominis; sarcoptic itch; Sarcoptic Mange
Parent terms: is a mite infestation; is a Parasitic Skin Diseases
